NCAPH (Homo sapiens): relations recorded in curated interaction databases

NCAPH interacts with ACACA (BioGRID) [PMID 35831314]; ACBD3 (BioGRID) [PMID 35831314]; ACTR1A (BioGRID) [PMID 35831314]; ADRM1 (BioGRID) [PMID 35831314]; AIMP1 (BioGRID) [PMID 35271311]; ALDOA (IntAct/BioGRID) [PMID 26496610]; ARHGAP24 (BioGRID) [PMID 36168627]; ARL11 (BioGRID) [PMID 35844135]; ARPC1A (IntAct/BioGRID) [PMID 26186194, 28514442, 33961781]; ATF7IP (IntAct/BioGRID) [PMID 26496610]; AURKB (IntAct/DIP/BioGRID) [PMID 21633354]; AXL (IntAct/BioGRID) [PMID 35384245]; BAP1 (BioGRID) [PMID 35446349]; BRD4 (BioGRID) [PMID 32416067]; CALR (BioGRID) [PMID 35831314]; CAPG (HPRD) [PMID 9160743]; CAPRIN1 (BioGRID) [PMID 35271311]; CCDC124 (BioGRID) [PMID 35271311]; CCNF (BioGRID) [PMID 36114006]; CCP110 (IntAct/BioGRID) [PMID 26638075]; CD74 (IntAct/BioGRID) [PMID 30833792]; CDC5L (IntAct/BioGRID) [PMID 20467437]; CDK1 (BioGRID) [PMID 11136719]; CEP19 (IntAct/BioGRID) [PMID 26638075]; CEP85 (IntAct/BioGRID) [PMID 26496610].
NCAPH interacts with CFTR (IntAct/BioGRID) [PMID 26618866, 36012204]; CHD4 (BioGRID) [PMID 35831314]; DARS1 (BioGRID) [PMID 35271311]; DCTN1 (BioGRID) [PMID 35831314]; DCTN5 (BioGRID) [PMID 35831314]; DDX3X (IntAct) [PMID 21730191]; DDX6 (BioGRID) [PMID 35271311]; DHX9 (BioGRID) [PMID 35271311]; DNAJA1 (BioGRID) [PMID 35831314]; DPEP1 (IntAct/BioGRID) [PMID 28514442, 33961781]; DUSP16 (BioGRID) [PMID 33961781]; DYNC1H1 (BioGRID) [PMID 35271311]; DYNLT1 (BioGRID) [PMID 26638075]; EEF1E1 (BioGRID) [PMID 35271311]; EFTUD2 (BioGRID) [PMID 28515276]; EGFR (BioGRID) [PMID 24797263]; EGLN3 (BioGRID) [PMID 26972000]; EID3 (BioGRID) [PMID 26186194, 33961781]; EIF2S3 (BioGRID) [PMID 35271311]; EIF3A (BioGRID) [PMID 35271311]; EIF3B (BioGRID) [PMID 35271311]; EIF3C (BioGRID) [PMID 35271311]; EIF3CL (BioGRID) [PMID 35271311]; EIF3E (BioGRID) [PMID 35271311]; EIF3G (BioGRID) [PMID 35271311].
NCAPH interacts with EIF3H (BioGRID) [PMID 35271311]; EIF3I (BioGRID) [PMID 35271311]; EIF3K (BioGRID) [PMID 35271311]; EIF3L (BioGRID) [PMID 35271311]; EIF4A1 (BioGRID) [PMID 35271311]; EIF4G1 (BioGRID) [PMID 35271311]; EIF5A (BioGRID) [PMID 35271311]; EML4 (BioGRID) [PMID 35831314]; EPRS1 (BioGRID) [PMID 35271311]; ESR1 (BioGRID) [PMID 26166704]; FGFR3 (IntAct/BioGRID) [PMID 35384245]; FLII (BioGRID) [PMID 35831314]; FLT1 (IntAct/BioGRID) [PMID 35384245]; FLT3 (IntAct/BioGRID) [PMID 35384245]; FLT4 (IntAct/BioGRID) [PMID 35384245]; FOXB1 (IntAct/BioGRID) [PMID 25609649]; FOXL1 (IntAct/BioGRID) [PMID 25609649]; FZD10 (IntAct/BioGRID) [PMID 28514442, 33961781]; GANAB (BioGRID) [PMID 35831314]; GBF1 (BioGRID) [PMID 22863883]; GLRX3 (BioGRID) [PMID 35271311]; GLUD1 (BioGRID) [PMID 35271311]; GNL3 (BioGRID) [PMID 35271311]; GOLGA4 (BioGRID) [PMID 35831314]; GPR137B (IntAct/BioGRID) [PMID 26186194, 28514442, 33961781].
NCAPH interacts with GSTK1 (IntAct) [PMID 17353931]; H1-2 (IntAct/BioGRID) [PMID 30021884]; H1-5 (IntAct/BioGRID) [PMID 30021884]; H2AC20 (BioGRID) [PMID 21633354]; H2AC4 (BioGRID) [PMID 27248496]; H2AC8 (BioGRID) [PMID 27248496]; H2AP (BioGRID) [PMID 33961781]; H2AZ1 (DIP/BioGRID) [PMID 21633354]; H2BC3 (BioGRID) [PMID 27248496]; H4C1 (BioGRID) [PMID 27248496]; H4C11 (BioGRID) [PMID 27248496]; H4C12 (BioGRID) [PMID 27248496]; H4C13 (BioGRID) [PMID 27248496]; H4C14 (BioGRID) [PMID 27248496]; H4C15 (BioGRID) [PMID 27248496]; H4C16 (BioGRID) [PMID 27248496]; H4C2 (BioGRID) [PMID 27248496]; H4C3 (BioGRID) [PMID 27248496]; H4C4 (BioGRID) [PMID 27248496]; H4C5 (BioGRID) [PMID 27248496]; H4C6 (BioGRID) [PMID 27248496]; H4C8 (BioGRID) [PMID 27248496]; H4C9 (BioGRID) [PMID 27248496]; HCFC1 (BioGRID) [PMID 35271311]; HDAC1 (BioGRID) [PMID 35831314].
NCAPH interacts with HDAC2 (BioGRID) [PMID 35831314]; HEATR3 (IntAct/BioGRID) [PMID 26496610]; HECTD1 (BioGRID) [PMID 26166704]; HECTD3 (BioGRID) [PMID 22863883]; HEXIM1 (IntAct/BioGRID) [PMID 26496610]; HMGN5 (BioGRID) [PMID 35271311]; HNRNPC (BioGRID) [PMID 35271311]; HNRNPK (BioGRID) [PMID 35271311]; HNRNPM (BioGRID) [PMID 35271311]; HNRNPU (BioGRID) [PMID 35831314]; HSPA1A (BioGRID) [PMID 32687490]; HSPA1B (BioGRID) [PMID 32687490]; HSPA7 (BioGRID) [PMID 32687490]; HSPA8 (BioGRID) [PMID 32687490]; IARS1 (BioGRID) [PMID 35271311]; ILF2 (BioGRID) [PMID 35271311]; ILF3 (BioGRID) [PMID 35271311]; KARS1 (BioGRID) [PMID 35271311]; KCNMB3 (BioGRID) [PMID 33961781]; KDF1 (BioGRID) [PMID 32239614]; KIF20B (BioGRID) [PMID 35271311]; KIF4A (BioGRID) [PMID 35271311]; KLC2 (IntAct/BioGRID) [PMID 26496610]; KLKB1 (IntAct/BioGRID) [PMID 28514442, 33961781]; KPNA2 (BioGRID) [PMID 35831314].
NCAPH interacts with KTN1 (BioGRID) [PMID 35271311]; LARP1 (BioGRID) [PMID 35271311]; LARS1 (BioGRID) [PMID 35271311]; LMNB1 (BioGRID) [PMID 22863883]; LRPPRC (BioGRID) [PMID 35831314]; LRRFIP1 (BioGRID) [PMID 35831314]; MAGIX (BioGRID) [PMID 26186194]; MARS1 (BioGRID) [PMID 35271311]; MATR3 (BioGRID) [PMID 35271311, 35831314]; MCM4 (BioGRID) [PMID 35831314]; MCM6 (BioGRID) [PMID 35831314]; MECOM (BioGRID) [PMID 30462309]; MEPCE (BioGRID) [PMID 29845934]; MOB3C (BioGRID) [PMID 37536630]; MST1R (IntAct/BioGRID) [PMID 35384245]; MTA2 (BioGRID) [PMID 35831314]; MYC (BioGRID) [PMID 29467282]; MYH9 (BioGRID) [PMID 35271311]; NAA40 (BioGRID) [PMID 33916271]; NACA (BioGRID) [PMID 35271311]; NASP (BioGRID) [PMID 35831314]; NCAPD2 (IntAct/BioGRID) [PMID 17268547, 22863883, 26166704, 26344197, 26496610, 35271311 and 1 more]; NCAPG (IntAct/BioGRID) [PMID 11136719, 14532007, 17268547, 22863883, 22939629, 24981860 and 5 more]; NPM1 (BioGRID) [PMID 35271311]; NR2C2 (BioGRID) [PMID 30463901].
NCAPH interacts with NSUN5 (BioGRID) [PMID 35271311]; NTRK1 (BioGRID) [PMID 25921289]; NUFIP2 (BioGRID) [PMID 35271311]; NUP50 (BioGRID) [PMID 35271311]; OCIAD1 (BioGRID) [PMID 33961781]; P2RY6 (IntAct/BioGRID) [PMID 30833792]; PABPC1 (BioGRID) [PMID 35271311]; PABPC4 (BioGRID) [PMID 35271311]; PABPN1 (BioGRID) [PMID 35271311]; PARP1 (BioGRID) [PMID 35831314]; PDCD4 (BioGRID) [PMID 35271311]; PHLPP1 (BioGRID) [PMID 33397691]; PIP (BioGRID) [PMID 33961781]; PLAA (BioGRID) [PMID 35271311]; PLEC (BioGRID) [PMID 22863883]; PLEKHA4 (BioGRID) [PMID 31091453]; PMVK (BioGRID) [PMID 35271311]; POC1A (IntAct/BioGRID) [PMID 26638075]; POT1 (BioGRID) [PMID 35831314]; PPP2R2A (BioGRID) [PMID 35831314]; PRDM16 (BioGRID) [PMID 30462309]; PRKCSH (BioGRID) [PMID 35831314]; PRKN (BioGRID) [PMID 35256949, 35987950]; PRMT1 (BioGRID) [PMID 35271311, 35831314]; PRMT5 (BioGRID) [PMID 35831314].
NCAPH interacts with PRNP (BioGRID) [PMID 36543142]; PRPF19 (BioGRID) [PMID 35831314]; PRPS1L1 (BioGRID) [PMID 35271311]; PRRC2C (BioGRID) [PMID 35271311]; PSAT1 (BioGRID) [PMID 35271311]; PSMB3 (BioGRID) [PMID 35271311]; PSMC6 (BioGRID) [PMID 35831314]; PSMD1 (BioGRID) [PMID 35831314]; PSMD11 (BioGRID) [PMID 35271311]; PSMD3 (BioGRID) [PMID 35271311]; PSMD6 (BioGRID) [PMID 35271311]; PSMD7 (BioGRID) [PMID 35271311]; QARS1 (BioGRID) [PMID 35271311]; RACK1 (BioGRID) [PMID 35271311]; RARA (BioGRID) [PMID 35271311]; RARS1 (BioGRID) [PMID 35271311]; RBBP4 (BioGRID) [PMID 35831314]; RBBP7 (BioGRID) [PMID 35831314]; RBM15B (IntAct/BioGRID) [PMID 26496610]; RC3H1 (BioGRID) [PMID 26170170]; RCOR1 (BioGRID) [PMID 35831314]; RNF2 (BioGRID) [PMID 24457600]; RP2 (BioGRID) [PMID 26186194]; RPL10 (BioGRID) [PMID 35271311]; RPL10A (BioGRID) [PMID 35271311].
NCAPH interacts with RPL11 (BioGRID) [PMID 35271311]; RPL12 (BioGRID) [PMID 35271311]; RPL13 (BioGRID) [PMID 35271311]; RPL13A (BioGRID) [PMID 35271311]; RPL14 (BioGRID) [PMID 35271311]; RPL15 (BioGRID) [PMID 35271311]; RPL17 (BioGRID) [PMID 35271311]; RPL18 (BioGRID) [PMID 35271311]; RPL18A (BioGRID) [PMID 35271311]; RPL19 (BioGRID) [PMID 35271311]; RPL21 (BioGRID) [PMID 35271311]; RPL22 (BioGRID) [PMID 35271311]; RPL23 (BioGRID) [PMID 35271311]; RPL23A (BioGRID) [PMID 35271311]; RPL24 (BioGRID) [PMID 35271311]; RPL27 (BioGRID) [PMID 35271311]; RPL27A (BioGRID) [PMID 35271311]; RPL28 (BioGRID) [PMID 35271311]; RPL29 (BioGRID) [PMID 35271311]; RPL3 (BioGRID) [PMID 35271311]; RPL30 (BioGRID) [PMID 35271311]; RPL31 (BioGRID) [PMID 35271311]; RPL32 (BioGRID) [PMID 35271311]; RPL34 (BioGRID) [PMID 35271311]; RPL35 (BioGRID) [PMID 35271311].
NCAPH interacts with RPL35A (BioGRID) [PMID 35271311]; RPL36 (BioGRID) [PMID 35271311]; RPL37A (BioGRID) [PMID 35271311]; RPL38 (BioGRID) [PMID 35271311]; RPL39 (BioGRID) [PMID 35271311]; RPL4 (BioGRID) [PMID 35271311]; RPL5 (BioGRID) [PMID 35271311]; RPL6 (BioGRID) [PMID 35271311]; RPL7 (BioGRID) [PMID 35271311]; RPL7A (BioGRID) [PMID 35271311]; RPL8 (BioGRID) [PMID 35271311]; RPL9 (BioGRID) [PMID 35271311]; RPL9P7 (BioGRID) [PMID 35271311]; RPL9P8 (BioGRID) [PMID 35271311]; RPLP0 (BioGRID) [PMID 35271311]; RPLP1 (BioGRID) [PMID 35271311]; RPLP2 (BioGRID) [PMID 35271311]; RPS11 (BioGRID) [PMID 35271311]; RPS12 (BioGRID) [PMID 35271311]; RPS13 (BioGRID) [PMID 35271311]; RPS14 (BioGRID) [PMID 35271311]; RPS15 (BioGRID) [PMID 35271311]; RPS15A (BioGRID) [PMID 35271311]; RPS16 (BioGRID) [PMID 35271311]; RPS18 (BioGRID) [PMID 35271311].
NCAPH interacts with RPS19 (BioGRID) [PMID 35271311]; RPS2 (BioGRID) [PMID 35271311]; RPS20 (BioGRID) [PMID 35271311]; RPS21 (BioGRID) [PMID 35271311]; RPS23 (BioGRID) [PMID 35271311]; RPS24 (BioGRID) [PMID 35271311]; RPS25 (BioGRID) [PMID 35271311]; RPS26 (BioGRID) [PMID 35271311]; RPS27 (BioGRID) [PMID 35271311]; RPS28 (BioGRID) [PMID 35271311]; RPS3 (BioGRID) [PMID 35271311]; RPS3A (BioGRID) [PMID 35271311]; RPS4X (BioGRID) [PMID 35271311]; RPS5 (BioGRID) [PMID 35271311]; RPS6 (BioGRID) [PMID 35271311]; RPS6KA4 (BioGRID) [PMID 35271311]; RPS7 (BioGRID) [PMID 35271311]; RPS8 (BioGRID) [PMID 35271311]; RPS9 (BioGRID) [PMID 35271311]; RPSA (BioGRID) [PMID 35271311]; SCAMP2 (IntAct/BioGRID) [PMID 26496610]; SENP3 (BioGRID) [PMID 26511642]; SERBP1 (BioGRID) [PMID 35271311]; SF3B2 (BioGRID) [PMID 35831314]; SLC38A10 (IntAct/BioGRID) [PMID 26496610].
NCAPH interacts with SMC2 (IntAct/DIP/BioGRID) [PMID 14532007, 17268547, 21633354, 22863883, 22939629, 26166704 and 4 more]; SMC4 (IntAct/BioGRID) [PMID 17268547, 22863883, 22939629, 24981860, 26166704, 26344197 and 3 more]; SNW1 (IntAct/BioGRID) [PMID 20467437]; SPAG9 (BioGRID) [PMID 35271311, 35831314]; SRP54 (BioGRID) [PMID 35271311]; SRP72 (BioGRID) [PMID 35271311]; ST13 (BioGRID) [PMID 35271311]; STAM (BioGRID) [PMID 35271311]; STAU1 (BioGRID) [PMID 30948266, 35271311]; SUZ12 (BioGRID) [PMID 27634302]; TBP (BioGRID) [PMID 26257282]; TCTE1 (IntAct) [PMID 26638075]; TIPARP (BioGRID) [PMID 35439318]; TMPO (BioGRID) [PMID 35271311]; TNFSF13B (IntAct/BioGRID) [PMID 30833792]; TNIP2 (BioGRID) [PMID 27609421]; TOP2A (BioGRID) [PMID 35271311]; TP53 (BioGRID) [PMID 32807901]; TRIM25 (BioGRID) [PMID 29117863]; TRIM28 (BioGRID) [PMID 29955894]; TRIM67 (BioGRID) [PMID 36215168]; USP15 (BioGRID) [PMID 35831314]; USP47 (BioGRID) [PMID 35831314]; VCP (IntAct/BioGRID) [PMID 23383273, 26496610]; VIRMA (BioGRID) [PMID 29507755].
NCAPH interacts with WDHD1 (BioGRID) [PMID 35831314]; WDR76 (BioGRID) [PMID 27248496, 31353912]; XRCC1 (BioGRID) [PMID 35831314]; YTHDF2 (BioGRID) [PMID 35271311]; ZDHHC5 (IntAct) [PMID 31402609]; ZNF598 (BioGRID) [PMID 28685749]; ZRANB1 (BioGRID) [PMID 35944360]; ZZEF1 (BioGRID) [PMID 22863883].
NCAPH is in a complex with NCAPD2 (IntAct/CORUM) [PMID 10958694, 11136719, 11250156, 14681455, 15823530, 16543152 and 3 more]; NCAPG (IntAct/CORUM) [PMID 10958694, 11136719, 11250156, 14681455, 15823530, 16543152 and 3 more]; PARP1 (CORUM) [PMID 16543152]; SMC2 (IntAct/CORUM) [PMID 10958694, 11136719, 11250156, 14681455, 15823530, 16543152 and 3 more]; SMC4 (IntAct/CORUM) [PMID 10958694, 11136719, 11250156, 14681455, 15823530, 16543152 and 3 more]; XRCC1 (CORUM) [PMID 16543152].